# Fanconi anemia complementation group E

Organism: Homo sapiens
Source: Alliance of Genome Resources disease annotations
Evidence codes: IAGP association of genotype and phenotype

A Fanconi anemia that has material basis in homozygous mutation in the FANCE gene on chromosome 6p22-p21.

Associated genes (1):
- FANCE (FA complementation group E): implicated, IAGP

Identifier: DOID:0111084
Synonyms: FACE; FANCE; FANCE-RELATED CONDITION
Parent terms: is a autosomal recessive disease; is a Fanconi anemia
